formation of translation preinitiation complex
Candida albicans SC5314, Gene Ontology annotations

The joining of the small ribosomal subunit, ternary complex, and mRNA.

Identifier: GO:0001731
Synonyms: formation of translation pre-initiation complex; translation preinitiation complex assembly
Parent terms: is a protein-RNA complex assembly; part of cytoplasmic translational initiation
Aspect: biological process
Evidence codes: IBA biological aspect of ancestor; IEA electronic annotation

Genes annotated directly (2):
- ARC1 (Arc1p): acts upstream of or within, IEA
- CAALFM_C101900CA (uncharacterized protein): acts upstream of or within, IEA | involved in, IBA

Genes annotated directly: involved in, IBA (5):
CAALFM_C400770CA CAALFM_C406170CA GCD11 SUI3 TIF3
